# DIFLORASONE DIACETATE

Organism: Homo sapiens
Source: Probes & Drugs

Targets (4):
- AR (androgen receptor): biochemical pActivity 6.6
- HIF1A (hypoxia inducible factor 1 subunit alpha): biochemical pActivity 8.0
- NR3C1 (nuclear receptor subfamily 3 group C member 1): agonist; biochemical pActivity 8.54; cellular pActivity 8.36; drug target
- PGR (progesterone receptor): biochemical pActivity 7.38
